Norovirus Hu/GII.3/HK71/1978/CHN capsid protein VP1 (gene: VP1)
Homo sapiens, Enrichr library Virus-Host PPI P-HIPSTer 2020

Set type: human proteins that interact, or are predicted to interact, with a virus or viral protein
Resource: http://phipster.org/

Genes (31):
AP2A1, APP, BAG3, BRCA1, CD8B, CSNK2A1, EP300, FN1, GAPDH, GRB2, IGSF8, ITGA4, MXRA8, NPM1, SFN, SQSTM1, SRC, STAT1, SUMO2, TERF1, TERF2, TRGV3, UBC, VCAM1, VPREB3,
YWHAB, YWHAE, YWHAG, YWHAH, YWHAQ, YWHAZ
